Transcription factor: CREB3 (cAMP responsive element binding protein 3)
Species: Homo sapiens
Database: TFLink, small- and large-scale evidence

Targets (1826):
SMIM12, SLC39A7, HAPSTR1, UCKL1, CITED2, ALOX12, ZC3H3, NAGLU, ANKZF1, KAT7, WDPCP, ZNF350, PNMT, PTCD1, HECTD3, TMEM192, MRPL3, KIF2C, HNRNPDL, SF3B6, KAZALD1, EXO1, ICE2, RMC1, CCDC163,
BLOC1S2, HTD2, EXD1, TAF1A, SUCNR1, HMX3, ENO1, CCP110, DHX36, NDUFA9, SLC39A3, STING1, RALGPS2, ZNF83, SIRT7, ZBED1, ZNF740, PPIL2, ERAP1, SFSWAP, MRM1, B3GAT3, MAG, HPS4, MAN1B1,
TEX30, CHMP4B, FOLR3, HERC1, ZC3H6, UBA6, AFG1L, ARAP3, HS2ST1, RHNO1, CFAP20, PIP4P1, ARB2A, TPH2, IL4I1, TRIM63, TIMM8A, SCGN, CISH, STX5, PTOV1, RRM1, THEM4, NRF1, GPT2,
SLC1A4, MAGOH, C8orf44, MED31, C3orf38, ACBD3, TSLIG2, EIF1AD, UBE2J1, H1-2, VILL, POLR3A, XPOT, GPNMB, CLNS1A, GGH, TNRC18, BLTP2, ASPH, KCTD20, ELAPOR2, CLPX, ANKRD52, FAAP20, SNAP29,
DDIT4, SLC23A1, RFC1, GAPVD1, UBE4A, TBX6, DDX59, ALDH5A1, C7orf25, UNC45A, GOLGA3, DEDD, PEDS1, RFESD, ZNF79, RALGAPA2, C19orf44, MANBAL, CPEB4, TCF25, TRIM67, EHD4, RIN3, TRAF7, STAM2,
MPZL3, EFCAB6, SURF6, OR2V1, UGCG, ZNF585A, ILKAP, NENF, TMEM97, BOD1, INTS9, TUBA4A, USP37, POLD1, PANK4, GLI1, MAK16, MEX3B, DCTD, NELFA, TRAPPC12, FYN, INTS14, UQCRQ, CDK20,
SUPV3L1, STK11IP, SSBP2, UPK3BL1, GCSH, RFX7, MED13L, CANT1, BHLHE40, CXCR4, CAD, STAT1, TASOR, HMGN2, AQP11, NAA50, ZNF821, NSD2, MAZ, PGBD2, VMA21, MECR, WBP1L, HNRNPR, NSUN4,
ZFAND3, PRR11, BARHL1, KNSTRN, APOBR, SLC25A44, CACYBP, HID1, HADH, NUDT18, NDUFS8, THUMPD2, CCDC137, SLC25A42, KMT2A, DCTN4, PEMT, FARSA, SELPLG, SLFN14, CA12, ASF1A, C10orf71, PRPSAP1, CHI3L2,
MAT2A, B2M, PSMG3, MED25, YTHDF3, PLOD1, NR3C1, PNPO, SNRNP200, POLR2J3, PIP4K2A, DCPS, LIN28A, H1-3, DKC1, ASPHD1, MIPOL1, SLC20A2, PGP, PPP1R11, SRRT, CDC27, NOD2, RHOG, SCYL3,
CCSER2, EMC10, EEF1AKMT4-ECE2, BTBD1, MTR, EOGT, FMC1, AP4E1, ADGRG3, P2RX1, AP1M1, PFDN6, C6orf62, ANKRD45, HMBOX1, AGFG2, PXT1, SMDT1, MED24, GNB1L, IL23A, NPRL2, PSMC4, COXFA4, NAALADL1,
TBC1D17, TOR3A, NCBP1, POLR2M, PPIB, ZNF518A, POLR1G, IBTK, PPFIA4, RABGAP1L, PUM1, TRPC4AP, GIMAP2, IPO8, PGBD3, HOXB9, MRPL24, ESYT2, COPB2, LAMTOR1, ZNF74, ABCA3, GSDMC, GTSE1, MAP7,
PI4KB, IFITM1, SNRPE, SON, IFITM3, RAB7A, ARRDC3, CYB5R1, ZNF280C, JUND, UNC13D, LTV1, PCMT1, MDM4, FUBP3, DMAP1, CHAT, TM9SF4, ING4, TBL1X, RABGGTB, OSBPL8, FBLL1, RGS20, ZNF280D,
HTATIP2, POLE4, RPS20, RHPN2, SMIM10L1, FBXW11, SMIM10, TMEM14B, TRIM38, CSNK2A1, H2BC13, EIPR1, CRELD1, ANGPTL6, NTPCR, MBD4, LRIF1, PPP3CC, SUMO2, ARMCX6, IZUMO1, PTBP1, UBA5, PCID2, STN1,
AGL, CCDC174, MTMR9, LYSMD1, PITX1, LDHA, ATXN2L, IL1R1, AHI1, NPPB, MID1IP1, POGZ, PLS1, SNTB2, NADK, WNT2B, TUBG2, FASN, PTMA, SRSF4, SLC26A4, OGA, JOSD1, HCFC1, BCAS2,
TMEM128, CMSS1, PSKH1, ATG7, ENSA, SRSF1, SLC25A19, CALM3, ACSM1, SYF2, SCAPER, BCKDK, DIRAS1, PDE4A, ZAR1L, NELFE, ARID4A, BAIAP2, CDKN2A, CBFB, NFE2L2, IFT46, SIGLEC8, IP6K1, SSBP4,
SLX4IP, ZNF8, RPP14, STT3B, CHFR, C2orf68, ISCU, HOXB4, BCLAF1, GALC, THOP1, RANBP2, AHSA2P, GOLGA4, PICALM, KAT5, NUP205, CCDC86, SMIM20, ADO, KDM3A, ACTR3C, CCDC136, NUDCD3, CYB5R4,
SLMAP, ERH, FCGR2A, MAP3K12, KLHL20, TTC23, GARIN5A, PIGL, NR2F6, LARS1, H2BC9, FADS2, IFI16, AARS1, WDFY2, CHD2, ANKRD13A, H4C1, UBE2Q2, RBBP5, DAPK2, CASP2, GSTCD, YAF2, DRG2,
ZNF426, PCM1, KAT6A, IL18RAP, SLC27A4, HSPA1A, PARK7, SLC71A3P, GPR19, SNRPG, PPT1, TXN, NUDT13, SAXO5, OSTM1, UBALD1, VHL, UBE2B, TMEM8B, TXNDC2, NBAS, TNIP1, ARL5B, TMEM198, TLCD1,
TM2D3, AGPS, SYNJ1, FERMT3, TSEN15, TBC1D23, PCYOX1, CBX8, UTRN, NIPSNAP3A, RPL19, PIN4, RXRB, MLST8, HTR1A, SLC6A19, NUP133, ZMYND8, CALCOCO1, RMI2, ITFG1, VMP1, C1orf174, MATR3, DDR1,
CAPZA1, RHAG, XPNPEP3, SH3GLB1, FBXL17, LRRC8B, TEX22, CPNE1, CLN5, ALG6, IFT74, GLB1L2, MKKS, LSM4, MAP1LC3B2, MPND, TMEM164, ADAMTS3, LMNB1, EIF2D, MSMO1, RNPEPL1, G2E3, PRKAG1, FBXO36,
NR0B2, NUMBL, PIK3CG, HSCB, VMA22, SLC33A1, RFC5, ZFYVE16, TASOR2, DNAJB9, HDAC6, GTF2E1, KIFC1, FAM174B, SCRN2, H2BC11, GEMIN8, GPN2, ENG, ZSCAN10, HOXB7, ID2, NFU1, RICTOR, CRPPA,
FIZ1, TRIM41, CYBRD1, CAPN15, ATXN1, PTP4A2, LRRC75A, CD53, BMPR2, B9D2, ATP5MF, SPATA24, TMC8, NCR3LG1, AOC1, ENKUR, CEP44, ZNF628, TM4SF19, MEPCE, POLE2, ERCC6, CCDC106, TYW5, UQCC1,
ZFYVE27, TMEM242, WDR48, CLP1, FKBP5, RCAN1, KRTCAP3, ACADSB, SLC33A2, LDAH, PACSIN2, CD2AP, RAD51C, HLA-DMA, PDK1, DIP2A, CDC45, PCBP4, PDE3B, TIMM22, CDC16, WIPF1, TTLL12, ADGRA2, GBE1,
CNDP2, BRCA2, OSBP, EIF4G3, CDT1, MBLAC1, HEXIM2, DDX21, SCD, TBC1D22A, STMN3, NUDCD2, DNAJC25, MAPK8IP2, KRT19, ANO10, CCAR1, PRDM15, MVK, GCFC2, DENND4A, HLTF, HES4, LAMTOR5, PNMA8A,
NAA80, PEX6, GOLGA5, CAND1, GNG4, SSC4D, PRICKLE3, SVOP, ZNF688, DNA2, CYTH1, TPRKB, FAM124B, SAT1, ACADM, C1orf53, DCAF4, MIS18BP1, ANKS6, BBS4, COPS7B, MAD2L1, DDX50, TPGS1, PIK3CB,
NDUFS4, MAP4K1, MARF1, MYCL, TNFAIP2, ZNF514, UCP3, ACP6, TRIM14, SAYSD1, HDAC8, ZNF460, AMN1, PLA2G4F, ALDH1L1, TMEM140, DAP, SCAF4, UQCC5, TMEM245, UTP3, DNAJA2, LUC7L3, ZNF649, ABCF3,
RBBP4, CALM1, PPP1R12C, TXLNA, GDAP1, SND1, H3C1, PPM1G, PALS1, CSK, MFSD2B, CNTROB, IFT81, RPL34, TRNAU1AP, SKA2, CHMP1B, DDX55, FYCO1, FNBP1, RTL10, ATF5, NUP62, TSNAX, SLC8B1,
TWF2, IL6, RIC8B, WDR46, NEUROD4, HSPA4, CARD6, STK40, KMT2E, RHOBTB3, SNRPB2, UBAP2, HOMER2, CFAP45, DPH7, NUTF2, SLC25A25, TSLIG3C, CCDC8, PRKACA, ZSCAN12, GNPNAT1, CD58, PDE6H, SMAP1,
KLHDC10, HDGF, GABPB1, PEX1, TEX14, MINDY4, TAF13, ZNF248, UBE2O, IQCK, CCNI, CEP120, IFI27, AP2S1, MAPK1IP1L, ABCC4, NPAS4, TFAM, CRYBG2, MMP11, HDAC1, TAPBPL, DAD1, SRL, C12orf43,
OPLAH, DYNLT4, CEP95, EML4, PARD6B, ACSL3, MAT2B, ABHD5, CCDC107, CREB3, MPDU1, RNF215, BTBD19, UBAC2, TMEM267, EZR, CENPBD1P, MAST1, DAZAP1, LNPK, GULP1, KCTD10, TET1, COX16, GPR158,
RAB5A, UFSP2, C17orf100, SETD1B, SH2D6, TSNAX-DISC1, ATG13, PCK1, PCBP1, RRP1B, COA7, PIGZ, NDC80, NR1D1, LRG1, RTEL1, TAF6L, COX15, CDHR2, TUBB6, RPRD2, PJA2, KRR1, YWHAH, IRF2BP2,
KPNA6, CWC25, PPP1CB, PLEKHB2, TTC33, HNRNPC, DAXX, ANKRD65, CLCF1, ZNF414, YBEY, SLC7A11, DSTYK, DPM2, CHEK1, ACACA, AKT2, ACTR1B, LEPROTL1, HNRNPF, ZBTB6, IVNS1ABP, NFE2, DDB1, GAREM2,
BEST1, FRMD8, ZNF407, PTPN22, NCOA6, IMPACT, MKNK2, FASTKD1, TRAJ7, TKT, DUSP1, ZNF705A, ST7, SGMS1, TIFA, TOMM7, RBM19, NUPR1, GZF1, WDR13, BBLN, THADA, FECH, LIN7C, TESK1,
DNASE2, SLFN12L, ZBTB12, ADCK2, UTP23, SPAG9, PBK, SECISBP2, MUL1, CDK5RAP2, ATF7IP2, IDH3B, ZFAT, TRAP1, SRRM2, THAP7, GTF2IRD1, PPP2R3C, IPO7, UBE2H, RSPH3, JMJD6, TRNT1, MEAF6, FEM1A,
DCP2, WDR87, SYT12, ANKRD40, PPP2R5C, PRRG2, SUPT3H, DNAJC27, CFAP107, DELE1, CAP1, BTF3, TMEM268, RNFT1, WDSUB1, DCTPP1, BKGD, MTX3, FAM81B, LDLR, NADK2, TARBP2, LRRC41, SIGLEC6, UQCC3,
LNX1, MRPL52, PRXL2B, DHRS3, ZNF484, KIF18B, PREPL, BRWD1, CLHC1, SEC24A, PRR14, TCP11L1, BPGM, TEX15, UAP1L1, BST2, RBM38, FBXO42, LIMA1, ADNP, PMVK, VDAC2, GPBP1L1, GCN1, ZNF48,
ACSF2, ZNF579, THAP4, MGRN1, LEMD2, GTPBP2, PSD, SSMEM1, H1-0, CCDC126, GFY, ORAI2, SNX5, SGTA, DCAF8, RBM14, NMI, LSM14A, TRMT10A, HSPA1B, CARD8, WSCD2, MRPS21, SART3, DUS1L,
RNF217, UBALD2, ZC3H18, LIPC, RNF130, HMOX1, USP32, SNX12, RPS18, NAXD, NOP14, AHCYL1, AHNAK, HIRA, STAR, DHX40, TULP2, CHID1, TRIM58, FEZ2, TMSB4X, UFD1, STAT5A, KDM7A, MACROH2A1,
IER5, MICALL2, MSANTD3, COPZ1, ZSCAN21, ZNF518B, CDCA3, ZNF335, SIPA1L3, SEC24C, GTF3C6, ZNF562, ILF3, ARRDC2, SHLD1, BLTP3A, TFCP2, VPS37B, ELOB, ABHD14B, RALGDS, STK4, SCMH1, TTI1, SMURF1,
MAP4K4, LZTR1, AUNIP, FCHSD2, FUCA2, HGH1, PRELID2, RIOK2, ADGRV1, EIF5, RPP21, RPS14, ORAI1, CLN8, ZNF613, ALAS1, DDHD1, FSBP, HOXB2, GATA1, FAM174C, TGFBRAP1, RAD9B, IRF1, MINDY2,
CLPB, CTSF, METTL4, CYB561, RPA3, TTC8, GTF2F2, TADA1, METTL3, RENBP, LRRC61, HSF2BP, C11orf21, PCSK6, REEP3, MBOAT1, NDUFV1, ZNF438, HNRNPA0, ERCC6L2, UBE2F, PNN, CCDC112, PKLR, LRRC20,
SETD4, YTHDF2, MARS2, FDX2, MYO1D, RAN, FOXRED2, DPY19L3, PKN1, PPP1R3D, TANK, ZNF622, RPL31, IL5RA, RTN4, SLC25A6, ST8SIA6, ATP6V0E2, STIM1, SRSF3, ZSCAN23, MRPS18B, ADCK1, GLRA1, UTP11,
TRIB3, CPNE2, SLC26A2, ADCYAP1, ESD, NFATC3, STRIP1, PABPN1, KPTN, SCAF8, CD22, RAD54L, LY6E, CGGBP1, CCDC88A, CSNK1E, GCAT, ARL4A, DHX58, MTF2, ZNF75A, COX7B, OAZ1, BMS1, RFC4,
ARID1A, RAB31, SMIM3, GLRX, PSRC1, ZNF692, UBE2D2, SERPINE1, VPS52, VPS29, ABCA10, GTSF1, PCCB, KRCC1, TYW2, TMEM135, ADAMTS4, HM13, HTR5A, NNT, REXO4, PHF8, RNF103, SYNGR3, CNTRL,
CASKIN2, NOSIP, ELOVL5, SFXN4, HNRNPU, ZNF805, CCRL2, MRPL55, USP48, ADAM8, MYL4, SNAP23, DIAPH1, ABHD17A, PPRC1, CCDC28B, SLC25A18, ZNF32, WHR1, GSK3A, PEX13, FNBP4, SRP19, ACTR2, WDR55,
ANKRD13D, RNF6, ARMH3, MAGOHB, SPI1, SLC35D4, PRPF31, MED27, CDK9, HACD2, KCNK12, HAUS5, ZBED4, IQANK1, ANAPC15, MIER1, PPP6C, CITED4, GFM2, RUFY1, COPS6, RAB5IF, MELK, NSMAF, IQGAP2,
CKLF, CPQ, SH3BP5L, DRAP1, RYBP, TMEM131L, CSF2RB, CYCS, VTI1B, BLOC1S4, CDK5RAP1, SFXN3, STRN, FOXD3, ALDOC, RPN1, COPS3, CALM2, PPIH, RPLP1, KCNAB1, MPI, MCAT, APAF1, ABHD14A-ACY1,
MRPS6, LOC402624, NAIF1, GABPB2, UBR3, VTI1A, LYPLA2, MKS1, RBAK, RNF149, ZBTB37, MAN2A2, SMIM13, MEMO1, ZDHHC6, RFX3, HEMK2, SPATS2, TMCO1, CHRNB1, TMEM181, ZNF133, AVPI1, KCNH7, HSPA8,
TSLIG1, UBE2D4, DDX6, DYRK3, EPB41, MCRIP1, DXO, GARS1, MRGBP, COMT, CXXC1, LYN, ZNF300, SPG11, NOP53, ZFP36L1, ARFGAP3, SLC22A4, SKP2, SF3B1, ZFP62, RPL32, INO80, MLXIP, ARMC8,
PPAN, HERPUD1, BTN3A2, PPIP5K2, PSMB5, TRPM7, SLC30A5, RBM12, AURKC, DSN1, H3-3A, TMEM86A, VASP, NCOA4, CWC22, GDE1, NFAT5, ISG15, C2CD2L, ACBD5, UTP15, LAMTOR2, SYNCRIP, CACNB1, TBC1D10C,
CCDC88C, RCC2, MAD2L1BP, PSMC1, SRSF10, IKBIP, F2RL3, SCG3, CDH23, FANCD2, HS3ST2, AKR1A1, BORCS7, PGGT1B, UBXN1, IFNGR1, DCAF17, EIF3K, IKBKG, CTDP1, GMEB1, SLC9B1, SKAP2, RAMAC, PPP4C,
STMP1, NDC1, NAPEPLD, USP4, TOLLIP, HSDL2, COMMD5, KMT5A, INSIG1, C3orf86P, SYNGAP1, INTS4, SLC10A3, HPS5, FTL, LEMD1, TULP3, AP3B2, SLC25A37, RPS13, CLVS1, COX5B, TBCD, RPL7L1, VPS26C,
GPATCH8, GP1BB, RPTOR, TLN1, TBCE, TMED1, SUCLG1, MYH7, TSEN54, PTPN7, PLAAT4, ERI1, MFF, WSB1, VCPIP1, GPR176, BTG2, TEX19, FBXO4, SPTBN4, ZNF224, UBE3B, RBM39, TUBGCP3, PDHX,
G0S2, NARF, LRRC59, SRGAP3, ACAD9, SPTLC1, XPO1, TMEM11, APLP2, CALU, LYL1, BANF1, COG3, TRUB2, FAM228B, EGLN2, SLC17A5, ENDOV, USP3, SPHK1, PURB, DRAXIN, MRPS15, PTPN1, MRPL15,
FTH1, THBD, HECTD1, TCERG1, TMEM258, ELOF1, ST3GAL2, EWSR1, PANK3, DECR1, ITGA2B, DUSP13B, CUL4A, IFTAP, NUCKS1, ZNF268, SECTM1, TSPAN13, CCT6B, TRIM69, E2F3, CCNG1, COX20, ABCA5, ZNF221,
ZCCHC7, RPL37, DPH5, S100Z, EIF4E2, PPP4R1, DNAJC25-GNG10, PYCR1, FAM222A, GPR108, RHEB, RETSAT, CAST, NUMA1, WDR27, GTF2H4, KIAA0513, CCAR2, LSM10, GSR, SGK3, TXNRD2, GPN3, SDHC, VARS2,
CIMIP6, DYNC1I2, RBAK-RBAKDN, SERTAD2, TIGD7, TPT1, MGME1, ETFDH, REDIC1, SEZ6L2, NSD3, C5orf34, PURA, ZFP37, APOC2, CPXM2, LMO2, RAB20, CDK12, CTCFL, TIPRL, PNISR, KLHL27, NDUFAB1, REV3L,
THUMPD3, UFL1, NABP1, ABCB8, TOR1AIP1, AXDND1, GPR137, DERL2, ZNF175, IFT70B, DVL2, CIC, MYO15A, MAPK7, RPS6KC1, PPIL3, ARHGDIB, CALR3, VIPAS39, VWA7, HSPA13, SAMD9L, SKIC2, PLA1A, TAF10,
BTBD9, TIMM50, CUL5, CLIC1, SEPHS2, EIF2A, KLF3, ARHGDIA, SCAND3, NRBF2, THBS4, UNK, ANGEL2, PRKAB1, FDXR, DENND1B, PDLIM1, SPAG4, SPDYC, GTF2H1, PPP2R3B, AMBRA1, NUP214, RBM48, SLC5A11,
DDIT3, NFIL3, UBQLN1, B3GNT5, WDR73, VAMP3, SLC5A3, KRTAP10-6, UBE3A, DDX23, RRM2, SNRPA, CAGE1, ZNF106, RPS27, THOC1, PPP5D1P, CRADD, DFFA, RCSD1, TMEM115, CNPY3, TRAF4, HEXIM1, ST3GAL4,
CLUH, ADAMTS14, SYPL1, EEPD1, GTPBP1, UMPS, UBE2F-SCLY, CHPT1, ARHGEF37, STX18, MEF2D, TMEM247, AP1G1, NBPF11, ANP32B, FUZ, ZBTB17, CNBP, FRYL, SUSD1, TM7SF3, BATF, TRIP6, HSPA9, CNOT1,
PPID, TMEM116, B4GALT1, TAF12, ATP2B4, SNX1, MADD, ZNF598, DECR2, EPM2A, SEC14L4, COL4A2, LAGE3, STAP2, ARL1, ADAM15, TCIRG1, TRIM68, USE1, GRK4, ALG3, TMEM41B, TTC32, EIF3B, SEC14L1,
ZNF850, BANP, WDR74, ARHGEF39, ZNF644, ETFA, RPS8, BMAL1, SRXN1, ATG14, UCP2, AK7, POGLUT1, GPR183, SNX9, PKNOX1, MCUR1, CLCN5, HBQ1, PRKCI, PRTFDC1, RPF1, DYNC2I2, UQCRH, P4HB,
DPAGT1, SLC35D1, CKLF-CMTM1, DPY19L4, RPRD1B, UBE2R2, CHD4, NCLN, RBM5, TMEM187, CPAP, SLC26A1, CHP1, MAML3, TP53BP2, RBM43, SRD5A3, GDF15, SREBF2, KLHDC7B, TSSK3, ANAPC7, TMEM222, NIF3L1, CCDC90B,
RFX1, CAMKMT, ZC3HAV1, R3HDM4, ZSCAN31, HMGA1, MR1, SLC35B2, ATP6V1A, USPL1, UBAP2L, CMTM3, MOSMO, VCPKMT, REPIN1, ZNF589, SPAG17, NCOA5, TAOK2, FBXO38, FBXL19, TRAF3, SRGN, CLTC, FEN1,
TMEM9, PLEKHM3, H1-4, RNF121, COQ4, RUNDC1, LCA5L, UBQLN4, SLC34A1, ASPSCR1, CCDC124, IFRD1, RD3L, RAP1GAP, BCAT1, ZNF561, GYPC, ATP2C1, GNAI3, SHROOM1, BORCS7-ASMT, SLC22A5, C1orf159, GPSM3, LRRC28,
MAN1C1, IARS1, ICAM1, NDUFS5, CDC7, PIGV, INKA2, HECTD4, C19orf38, DCAKD, KICS2, RASAL1, ZNF217, SPAG8, CS, TMEM273, TK2, RPA2, VPS54, BABAM1, STAT2, PRPF38A, HLCS, ZBTB18, TRIM17,
PAFAH2, PKD1L2, LHFPL4, NLRP6, MELTF, MDH1, FKBP2, LUZP6, CHMP3, SUCO, TNFAIP3, RPS5, SESN1, SFT2D2, EIF2B5, BAG6, SNF8, EIF2B3, OCEL1, AURKAIP1, CNOT12, VPS33A, PSMD9, SERPINB1, DNAJC21,
SDF2L1, EFCAB14, KLF1, PEDS1-UBE2V1, PDE12, DDX53, H2BC5, EEF1A1, MAPK1, MADCAM1, ASAP3, UPF3A, DIXDC1, DTWD1, SELENOK, ATG9A, GADD45A, VWA1, RBL1, TMEM165, THRB, SLC7A7, SP1, SMIM26, ZNF77,
ZNF331, RNF187, ATP6V0A1, BUB1B, C5orf24, HACL1, QTGAL, RNF38, RXFP4, GTF2A1, UBE3C, FDPS, MTTP, HYAL3, MACC1, FASTK, C20orf202, MRPL1, TARBP1, SMC5, AFF4, MBNL1, GNL3L, MMP15, QKI,
REX1BD, CSTF2T, CLIC2, KHDC4, CSF1, UBE2S, FCSK, ZNF524, ACP2, CHD9, HIKESHI, ZFYVE1, CUTA, ZNF641, LETMD1, ENOPH1, PIKFYVE, MBOAT2, H2BC15, ATP5MF-PTCD1, TRAPPC1, EPB42, RTEL1-TNFRSF6B, MED23, DOLPP1,
KIF2A, KHSRP, USP9X, MTHFR, CLIC4, ZNF280A, C1orf74, NLRP1, EEF2K, ZNF596, SYP, DYNLRB2, CELSR3, TRAJ6, B3GNT4, ORMDL3, MARCHF4, C9, DHX35, CBFA2T3, PLAA, XPO6, CDC42EP4, DR1, PNPLA4,
POLR1F, HNRNPLL, KDM1A, MEF2C, NUP210, NRDC, MLPH, ST6GALNAC1, USF1, SEL1L3, NINJ2, KRABD1, SELENOH, PLEKHF2, PIAS1, MGST2, RAB3GAP2, NBPF12, ARMH4, HMCES, CFAP96, NPRL3, CCZ1B, DHRSX, ZBTB35,
CYB561D2
